microRNA set: ZBTB38
Species: Homo sapiens
Database: miEAA, miRTarBase mature

microRNAs (59):
- hsa-miR-103a-3p
- hsa-miR-107
- hsa-miR-10a-3p
- hsa-miR-130b-5p
- hsa-miR-151a-3p
- hsa-miR-155-5p
- hsa-miR-204-3p
- hsa-miR-21-5p
- hsa-miR-2115-3p
- hsa-miR-216b-5p
- hsa-miR-26b-5p
- hsa-miR-302c-5p
- hsa-miR-30b-5p
- hsa-miR-3143
- hsa-miR-3192-5p
- hsa-miR-34b-3p
- hsa-miR-3973
- hsa-miR-4314
- hsa-miR-4517
- hsa-miR-4646-5p
- hsa-miR-4753-3p
- hsa-miR-4778-5p
- hsa-miR-5003-3p
- hsa-miR-513a-5p
- hsa-miR-518a-5p
- hsa-miR-527
- hsa-miR-548a-5p
- hsa-miR-548ab
- hsa-miR-548ad-5p
- hsa-miR-548ae-5p
- hsa-miR-548ak
- hsa-miR-548am-5p
- hsa-miR-548ap-5p
- hsa-miR-548aq-5p
- hsa-miR-548ar-5p
- hsa-miR-548as-5p
- hsa-miR-548au-5p
- hsa-miR-548aw
- hsa-miR-548ay-5p
- hsa-miR-548b-5p
- hsa-miR-548bb-5p
- hsa-miR-548c-5p
- hsa-miR-548d-5p
- hsa-miR-548h-5p
- hsa-miR-548i
- hsa-miR-548j-5p
- hsa-miR-548o-5p
- hsa-miR-548w
- hsa-miR-548y
- hsa-miR-5583-3p
- hsa-miR-559
- hsa-miR-6071
- hsa-miR-619-5p
- hsa-miR-6506-5p
- hsa-miR-6828-3p
- hsa-miR-7702
- hsa-miR-8087
- hsa-miR-877-3p
- hsa-miR-877-5p
